GO term: prostaglandin metabolic process
Species: Homo sapiens
Database: Gene Ontology annotations
Description: The chemical reactions and pathways involving prostaglandins, any of a group of biologically active metabolites which contain a cyclopentane ring due to the formation of a bond between two carbons of a fatty acid. They have a wide range of biological activities.
Identifier: GO:0006693
Synonyms: prostaglandin metabolism
Parent terms: is a prostanoid metabolic process
Child terms with annotated genes: prostaglandin biosynthetic process (18)
Aspect: biological process
Evidence codes: IBA biological aspect of ancestor; IDA direct assay; IEA electronic annotation; IEP expression pattern; IMP mutant phenotype; TAS traceable author statement

Genes annotated directly (19):
- PTGES (prostaglandin E synthase): involved in, TAS PMID:10377395
- GSTP1 (glutathione S-transferase pi 1): involved in, IDA PMID:9084911
- CES2 (carboxylesterase 2): involved in, IDA PMID:21049984
- HPGDS (hematopoietic prostaglandin D synthase): involved in, IDA PMID:12627223; IEA
- CYP2S1 (cytochrome P450 family 2 subfamily S member 1): involved in, IDA PMID:21068195
- ACOX1 (acyl-CoA oxidase 1): involved in, IMP PMID:7876265
- GSTA1 (glutathione S-transferase alpha 1): involved in, IDA PMID:9084911
- AKR1B1 (aldo-keto reductase family 1 member B): involved in, IEA
- PTGR2 (prostaglandin reductase 2): involved in, IDA PMID:19000823; IEA; IBA
- HPGD (15-hydroxyprostaglandin dehydrogenase): involved in, IDA PMID:16828555; IDA PMID:21072165; IBA; IEA
- AKR1C1 (aldo-keto reductase family 1 member C1): involved in, IBA
- GSTM1 (glutathione S-transferase mu 1): involved in, IDA PMID:9084911
- AKR1C2 (aldo-keto reductase family 1 member C2): involved in, IDA PMID:8573067; IBA
- AKR1C4 (aldo-keto reductase family 1 member C4): involved in, IBA
- AKR1C3 (aldo-keto reductase family 1 member C3): involved in, IEP PMID:20036328; IDA PMID:9792917; IBA
- CYP4F8 (cytochrome P450 family 4 subfamily F member 8): involved in, TAS PMID:10405341
- PTGR1 (prostaglandin reductase 1): involved in, IBA; IEA
- TNFRSF1A (TNF receptor superfamily member 1A): involved in, IEA
- PTGR3 (prostaglandin reductase 3): involved in, IEA

Further genes annotated to more specific terms (16):
CTHRC1 TBXAS1 PTGS2 PTGES2 DAGLB PRXL2B PTGES3 PTGDS PTGIS PTGS1 PLA2G10 PNPLA8 MIF PLA2G4A CD74 SIGMAR1
